Organism: Homo sapiens
Source: miEAA, GO Annotations indirect mature

microRNAs (815):
hsa-let-7a-2-3p, hsa-let-7a-5p, hsa-let-7b-5p, hsa-let-7c-3p, hsa-let-7c-5p, hsa-let-7d-5p, hsa-let-7e-5p, hsa-let-7f-2-3p, hsa-let-7f-5p, hsa-let-7g-3p, hsa-let-7g-5p, hsa-let-7i-5p, hsa-miR-1-3p, hsa-miR-1-5p, hsa-miR-100-5p, hsa-miR-101-3p, hsa-miR-103a-3p, hsa-miR-106a-5p, hsa-miR-106b-3p, hsa-miR-106b-5p, hsa-miR-107, hsa-miR-10a-3p, hsa-miR-10a-5p, hsa-miR-10b-5p, hsa-miR-1178-5p,
hsa-miR-1182, hsa-miR-1185-1-3p, hsa-miR-1185-2-3p, hsa-miR-1200, hsa-miR-1207-5p, hsa-miR-1226-3p, hsa-miR-1228-3p, hsa-miR-122b-5p, hsa-miR-1238-3p, hsa-miR-1238-5p, hsa-miR-124-3p, hsa-miR-124-5p, hsa-miR-1244, hsa-miR-1245b-3p, hsa-miR-1247-3p, hsa-miR-1248, hsa-miR-1249-5p, hsa-miR-1250-3p, hsa-miR-1251-5p, hsa-miR-1252-3p, hsa-miR-1253, hsa-miR-125a-3p, hsa-miR-125a-5p, hsa-miR-125b-5p, hsa-miR-126-3p,
hsa-miR-126-5p, hsa-miR-1264, hsa-miR-127-5p, hsa-miR-1271-5p, hsa-miR-1273h-5p, hsa-miR-1275, hsa-miR-1277-5p, hsa-miR-128-1-5p, hsa-miR-128-2-5p, hsa-miR-128-3p, hsa-miR-1287-5p, hsa-miR-1288-5p, hsa-miR-1289, hsa-miR-129-5p, hsa-miR-1294, hsa-miR-1296-3p, hsa-miR-1296-5p, hsa-miR-1297, hsa-miR-1298-5p, hsa-miR-1302, hsa-miR-1304-3p, hsa-miR-1304-5p, hsa-miR-1305, hsa-miR-130a-3p, hsa-miR-130b-3p,
hsa-miR-130b-5p, hsa-miR-132-3p, hsa-miR-132-5p, hsa-miR-1321, hsa-miR-133a-3p, hsa-miR-134-5p, hsa-miR-135a-5p, hsa-miR-135b-5p, hsa-miR-137-3p, hsa-miR-138-5p, hsa-miR-139-3p, hsa-miR-140-3p, hsa-miR-140-5p, hsa-miR-142-3p, hsa-miR-143-3p, hsa-miR-143-5p, hsa-miR-144-3p, hsa-miR-145-5p, hsa-miR-1470, hsa-miR-148a-3p, hsa-miR-148a-5p, hsa-miR-148b-3p, hsa-miR-149-3p, hsa-miR-149-5p, hsa-miR-150-5p,
hsa-miR-151a-5p, hsa-miR-151b, hsa-miR-152-3p, hsa-miR-153-3p, hsa-miR-153-5p, hsa-miR-154-5p, hsa-miR-155-3p, hsa-miR-155-5p, hsa-miR-15a-5p, hsa-miR-15b-5p, hsa-miR-16-1-3p, hsa-miR-16-5p, hsa-miR-17-3p, hsa-miR-17-5p, hsa-miR-181a-5p, hsa-miR-181b-5p, hsa-miR-181c-5p, hsa-miR-181d-3p, hsa-miR-181d-5p, hsa-miR-182-5p, hsa-miR-183-3p, hsa-miR-183-5p, hsa-miR-184, hsa-miR-185-3p, hsa-miR-185-5p,
hsa-miR-186-3p, hsa-miR-186-5p, hsa-miR-18a-3p, hsa-miR-1908-5p, hsa-miR-1909-3p, hsa-miR-190a-3p, hsa-miR-1911-3p, hsa-miR-1913, hsa-miR-1915-3p, hsa-miR-192-5p, hsa-miR-193a-3p, hsa-miR-193a-5p, hsa-miR-193b-3p, hsa-miR-194-3p, hsa-miR-194-5p, hsa-miR-196a-5p, hsa-miR-196b-3p, hsa-miR-196b-5p, hsa-miR-1972, hsa-miR-1976, hsa-miR-199a-5p, hsa-miR-19a-3p, hsa-miR-19a-5p, hsa-miR-19b-1-5p, hsa-miR-19b-2-5p,
hsa-miR-19b-3p, hsa-miR-200b-3p, hsa-miR-200c-3p, hsa-miR-202-3p, hsa-miR-203a-3p, hsa-miR-204-3p, hsa-miR-204-5p, hsa-miR-205-5p, hsa-miR-2052, hsa-miR-2053, hsa-miR-206, hsa-miR-20a-3p, hsa-miR-20a-5p, hsa-miR-20b-5p, hsa-miR-21-5p, hsa-miR-211-5p, hsa-miR-215-3p, hsa-miR-215-5p, hsa-miR-216a-3p, hsa-miR-216a-5p, hsa-miR-216b-5p, hsa-miR-217-5p, hsa-miR-218-5p, hsa-miR-219a-5p, hsa-miR-22-3p,
hsa-miR-221-3p, hsa-miR-221-5p, hsa-miR-222-3p, hsa-miR-222-5p, hsa-miR-223-3p, hsa-miR-224-3p, hsa-miR-2277-5p, hsa-miR-23b-3p, hsa-miR-24-3p, hsa-miR-25-3p, hsa-miR-2681-5p, hsa-miR-26a-1-3p, hsa-miR-26a-5p, hsa-miR-26b-5p, hsa-miR-27a-3p, hsa-miR-27b-3p, hsa-miR-28-3p, hsa-miR-2861, hsa-miR-296-3p, hsa-miR-29a-3p, hsa-miR-29b-3p, hsa-miR-29c-3p, hsa-miR-301a-3p, hsa-miR-301b-3p, hsa-miR-302a-3p,
hsa-miR-302b-3p, hsa-miR-302c-3p, hsa-miR-302c-5p, hsa-miR-302d-3p, hsa-miR-302e, hsa-miR-3065-5p, hsa-miR-30a-3p, hsa-miR-30a-5p, hsa-miR-30b-3p, hsa-miR-30b-5p, hsa-miR-30c-1-3p, hsa-miR-30c-2-3p, hsa-miR-30c-5p, hsa-miR-30d-3p, hsa-miR-30d-5p, hsa-miR-30e-3p, hsa-miR-3117-3p, hsa-miR-3118, hsa-miR-3121-5p, hsa-miR-3122, hsa-miR-3123, hsa-miR-3124-3p, hsa-miR-3127-3p, hsa-miR-3135b, hsa-miR-3143,
hsa-miR-3149, hsa-miR-3150b-3p, hsa-miR-3153, hsa-miR-3154, hsa-miR-3155a, hsa-miR-3155b, hsa-miR-3160-3p, hsa-miR-3163, hsa-miR-3164, hsa-miR-3169, hsa-miR-3173-3p, hsa-miR-3175, hsa-miR-3177-5p, hsa-miR-3179, hsa-miR-3184-3p, hsa-miR-3185, hsa-miR-3189-5p, hsa-miR-3190-3p, hsa-miR-3190-5p, hsa-miR-3191-5p, hsa-miR-3192-5p, hsa-miR-3194-3p, hsa-miR-3198, hsa-miR-3199, hsa-miR-32-3p,
hsa-miR-32-5p, hsa-miR-3202, hsa-miR-324-3p, hsa-miR-324-5p, hsa-miR-326, hsa-miR-328-5p, hsa-miR-330-3p, hsa-miR-330-5p, hsa-miR-331-3p, hsa-miR-335-3p, hsa-miR-335-5p, hsa-miR-339-3p, hsa-miR-33a-3p, hsa-miR-33a-5p, hsa-miR-33b-3p, hsa-miR-33b-5p, hsa-miR-342-3p, hsa-miR-342-5p, hsa-miR-346, hsa-miR-34a-3p, hsa-miR-34a-5p, hsa-miR-34c-3p, hsa-miR-3529-3p, hsa-miR-3606-3p, hsa-miR-361-5p,
hsa-miR-3613-3p, hsa-miR-3615, hsa-miR-3617-3p, hsa-miR-363-3p, hsa-miR-3658, hsa-miR-365a-5p, hsa-miR-365b-5p, hsa-miR-3662, hsa-miR-3666, hsa-miR-3667-3p, hsa-miR-367-3p, hsa-miR-3675-3p, hsa-miR-3677-5p, hsa-miR-3678-5p, hsa-miR-3681-3p, hsa-miR-3685, hsa-miR-3688-3p, hsa-miR-3689a-3p, hsa-miR-3689b-3p, hsa-miR-3689c, hsa-miR-369-5p, hsa-miR-3692-3p, hsa-miR-370-3p, hsa-miR-371a-5p, hsa-miR-371b-5p,
hsa-miR-372-3p, hsa-miR-372-5p, hsa-miR-373-3p, hsa-miR-373-5p, hsa-miR-374a-3p, hsa-miR-374a-5p, hsa-miR-374b-5p, hsa-miR-374c-3p, hsa-miR-375-3p, hsa-miR-376a-3p, hsa-miR-376c-3p, hsa-miR-377-3p, hsa-miR-378a-5p, hsa-miR-378g, hsa-miR-379-5p, hsa-miR-382-5p, hsa-miR-383-3p, hsa-miR-384, hsa-miR-3907, hsa-miR-3913-5p, hsa-miR-3919, hsa-miR-3925-5p, hsa-miR-3934-5p, hsa-miR-3938, hsa-miR-3976,
hsa-miR-3978, hsa-miR-409-3p, hsa-miR-410-3p, hsa-miR-411-5p, hsa-miR-412-3p, hsa-miR-421, hsa-miR-423-3p, hsa-miR-425-5p, hsa-miR-4255, hsa-miR-4257, hsa-miR-4261, hsa-miR-4262, hsa-miR-4264, hsa-miR-4269, hsa-miR-4271, hsa-miR-4276, hsa-miR-4279, hsa-miR-4282, hsa-miR-4286, hsa-miR-4287, hsa-miR-429, hsa-miR-4294, hsa-miR-4295, hsa-miR-4298, hsa-miR-4302,
hsa-miR-4309, hsa-miR-431-5p, hsa-miR-4310, hsa-miR-4314, hsa-miR-4315, hsa-miR-4316, hsa-miR-432-5p, hsa-miR-4323, hsa-miR-4324, hsa-miR-4326, hsa-miR-4327, hsa-miR-4328, hsa-miR-4329, hsa-miR-433-3p, hsa-miR-4330, hsa-miR-4418, hsa-miR-4423-5p, hsa-miR-4428, hsa-miR-4433a-3p, hsa-miR-4433b-3p, hsa-miR-4434, hsa-miR-4435, hsa-miR-4437, hsa-miR-4443, hsa-miR-4445-5p,
hsa-miR-4447, hsa-miR-4450, hsa-miR-4452, hsa-miR-4458, hsa-miR-4465, hsa-miR-4469, hsa-miR-4472, hsa-miR-4473, hsa-miR-4479, hsa-miR-4481, hsa-miR-4484, hsa-miR-4487, hsa-miR-4497, hsa-miR-4500, hsa-miR-4501, hsa-miR-450a-1-3p, hsa-miR-4510, hsa-miR-4514, hsa-miR-4516, hsa-miR-4517, hsa-miR-4524a-3p, hsa-miR-4524b-3p, hsa-miR-4525, hsa-miR-4533, hsa-miR-4536-5p,
hsa-miR-454-3p, hsa-miR-455-3p, hsa-miR-4632-3p, hsa-miR-4639-3p, hsa-miR-4645-5p, hsa-miR-4646-5p, hsa-miR-4649-5p, hsa-miR-4650-5p, hsa-miR-4651, hsa-miR-4656, hsa-miR-4659a-5p, hsa-miR-4659b-5p, hsa-miR-4664-5p, hsa-miR-4665-5p, hsa-miR-4667-3p, hsa-miR-4668-3p, hsa-miR-4668-5p, hsa-miR-4671-3p, hsa-miR-4673, hsa-miR-4674, hsa-miR-4685-3p, hsa-miR-4689, hsa-miR-4691-5p, hsa-miR-4692, hsa-miR-4694-3p,
hsa-miR-4695-3p, hsa-miR-4698, hsa-miR-4706, hsa-miR-4709-3p, hsa-miR-4713-3p, hsa-miR-4716-3p, hsa-miR-4717-5p, hsa-miR-4720-3p, hsa-miR-4723-5p, hsa-miR-4725-3p, hsa-miR-4727-3p, hsa-miR-4728-5p, hsa-miR-4733-5p, hsa-miR-4734, hsa-miR-4735-5p, hsa-miR-4738-3p, hsa-miR-4738-5p, hsa-miR-4739, hsa-miR-4740-3p, hsa-miR-4742-3p, hsa-miR-4743-3p, hsa-miR-4745-5p, hsa-miR-4747-5p, hsa-miR-4749-3p, hsa-miR-4749-5p,
hsa-miR-4752, hsa-miR-4753-3p, hsa-miR-4753-5p, hsa-miR-4755-3p, hsa-miR-4755-5p, hsa-miR-4756-5p, hsa-miR-4758-5p, hsa-miR-4759, hsa-miR-4763-3p, hsa-miR-4767, hsa-miR-4768-3p, hsa-miR-4772-3p, hsa-miR-4775, hsa-miR-4776-3p, hsa-miR-4777-3p, hsa-miR-4778-3p, hsa-miR-4778-5p, hsa-miR-4782-3p, hsa-miR-4784, hsa-miR-4790-5p, hsa-miR-4793-3p, hsa-miR-4795-3p, hsa-miR-4796-3p, hsa-miR-4796-5p, hsa-miR-4797-3p,
hsa-miR-4797-5p, hsa-miR-4798-5p, hsa-miR-4804-3p, hsa-miR-484, hsa-miR-485-3p, hsa-miR-485-5p, hsa-miR-486-5p, hsa-miR-490-3p, hsa-miR-490-5p, hsa-miR-491-5p, hsa-miR-493-5p, hsa-miR-495-3p, hsa-miR-498-5p, hsa-miR-499a-3p, hsa-miR-499b-3p, hsa-miR-5000-5p, hsa-miR-5003-3p, hsa-miR-5006-3p, hsa-miR-500b-3p, hsa-miR-5010-5p, hsa-miR-5011-5p, hsa-miR-505-3p, hsa-miR-506-5p, hsa-miR-508-3p, hsa-miR-508-5p,
hsa-miR-5088-3p, hsa-miR-509-3-5p, hsa-miR-509-5p, hsa-miR-5094, hsa-miR-510-5p, hsa-miR-5100, hsa-miR-512-3p, hsa-miR-513a-3p, hsa-miR-513c-3p, hsa-miR-515-5p, hsa-miR-517-5p, hsa-miR-5186, hsa-miR-518c-5p, hsa-miR-518d-5p, hsa-miR-518e-5p, hsa-miR-518f-5p, hsa-miR-5193, hsa-miR-5196-5p, hsa-miR-519a-3p, hsa-miR-519a-5p, hsa-miR-519b-3p, hsa-miR-519b-5p, hsa-miR-519c-3p, hsa-miR-519c-5p, hsa-miR-519d-3p,
hsa-miR-519d-5p, hsa-miR-519e-5p, hsa-miR-520a-3p, hsa-miR-520b-3p, hsa-miR-520c-3p, hsa-miR-520c-5p, hsa-miR-520d-3p, hsa-miR-520e-3p, hsa-miR-520f-3p, hsa-miR-520f-5p, hsa-miR-520g-3p, hsa-miR-520g-5p, hsa-miR-520h, hsa-miR-522-3p, hsa-miR-522-5p, hsa-miR-523-5p, hsa-miR-526a-5p, hsa-miR-526b-3p, hsa-miR-539-3p, hsa-miR-539-5p, hsa-miR-541-3p, hsa-miR-543, hsa-miR-544b, hsa-miR-548ac, hsa-miR-548ah-3p,
hsa-miR-548am-3p, hsa-miR-548ar-3p, hsa-miR-548az-5p, hsa-miR-548bb-3p, hsa-miR-548c-3p, hsa-miR-548d-3p, hsa-miR-548h-3p, hsa-miR-548n, hsa-miR-548o-3p, hsa-miR-548q, hsa-miR-548t-5p, hsa-miR-548z, hsa-miR-555, hsa-miR-558, hsa-miR-5582-3p, hsa-miR-5582-5p, hsa-miR-5586-3p, hsa-miR-5590-5p, hsa-miR-562, hsa-miR-5681a, hsa-miR-5681b, hsa-miR-5691, hsa-miR-5693, hsa-miR-5695, hsa-miR-5696,
hsa-miR-5698, hsa-miR-570-3p, hsa-miR-5701, hsa-miR-5702, hsa-miR-5703, hsa-miR-574-3p, hsa-miR-574-5p, hsa-miR-579-3p, hsa-miR-589-3p, hsa-miR-590-3p, hsa-miR-591, hsa-miR-592, hsa-miR-593-5p, hsa-miR-595, hsa-miR-597-5p, hsa-miR-604, hsa-miR-6077, hsa-miR-6079, hsa-miR-608, hsa-miR-6083, hsa-miR-6089, hsa-miR-612, hsa-miR-6127, hsa-miR-6128, hsa-miR-6129,
hsa-miR-613, hsa-miR-6130, hsa-miR-6132, hsa-miR-6133, hsa-miR-6134, hsa-miR-615-3p, hsa-miR-615-5p, hsa-miR-616-5p, hsa-miR-619-5p, hsa-miR-623, hsa-miR-624-3p, hsa-miR-625-5p, hsa-miR-627-3p, hsa-miR-629-3p, hsa-miR-629-5p, hsa-miR-633, hsa-miR-636, hsa-miR-637, hsa-miR-638, hsa-miR-648, hsa-miR-6499-3p, hsa-miR-6499-5p, hsa-miR-6502-3p, hsa-miR-6506-5p, hsa-miR-6508-5p,
hsa-miR-651-5p, hsa-miR-6512-3p, hsa-miR-6513-5p, hsa-miR-6514-5p, hsa-miR-6515-5p, hsa-miR-6516-5p, hsa-miR-654-3p, hsa-miR-654-5p, hsa-miR-656-3p, hsa-miR-656-5p, hsa-miR-661, hsa-miR-663a, hsa-miR-664b-3p, hsa-miR-665, hsa-miR-668-3p, hsa-miR-670-3p, hsa-miR-671-5p, hsa-miR-6715a-3p, hsa-miR-6715b-5p, hsa-miR-6716-5p, hsa-miR-6720-5p, hsa-miR-6722-3p, hsa-miR-6728-3p, hsa-miR-6729-5p, hsa-miR-6731-5p,
hsa-miR-6733-3p, hsa-miR-6733-5p, hsa-miR-6734-3p, hsa-miR-6736-3p, hsa-miR-6737-5p, hsa-miR-6739-5p, hsa-miR-6742-3p, hsa-miR-6742-5p, hsa-miR-6743-3p, hsa-miR-6744-5p, hsa-miR-6747-5p, hsa-miR-6749-3p, hsa-miR-6753-5p, hsa-miR-6754-3p, hsa-miR-6755-5p, hsa-miR-6756-3p, hsa-miR-6756-5p, hsa-miR-6758-3p, hsa-miR-6758-5p, hsa-miR-676-5p, hsa-miR-6760-5p, hsa-miR-6764-3p, hsa-miR-6764-5p, hsa-miR-6766-3p, hsa-miR-6766-5p,
hsa-miR-6768-3p, hsa-miR-6768-5p, hsa-miR-6769a-3p, hsa-miR-6770-5p, hsa-miR-6773-3p, hsa-miR-6777-3p, hsa-miR-6778-3p, hsa-miR-6779-5p, hsa-miR-6780a-5p, hsa-miR-6780b-5p, hsa-miR-6781-5p, hsa-miR-6782-5p, hsa-miR-6785-5p, hsa-miR-6787-3p, hsa-miR-6787-5p, hsa-miR-6788-5p, hsa-miR-6792-3p, hsa-miR-6794-5p, hsa-miR-6795-3p, hsa-miR-6795-5p, hsa-miR-6797-5p, hsa-miR-6799-5p, hsa-miR-6804-5p, hsa-miR-6805-3p, hsa-miR-6807-3p,
hsa-miR-6808-5p, hsa-miR-6809-3p, hsa-miR-6812-3p, hsa-miR-6812-5p, hsa-miR-6818-5p, hsa-miR-6819-3p, hsa-miR-6819-5p, hsa-miR-6820-3p, hsa-miR-6820-5p, hsa-miR-6823-5p, hsa-miR-6824-3p, hsa-miR-6825-5p, hsa-miR-6826-3p, hsa-miR-6828-5p, hsa-miR-6829-5p, hsa-miR-6830-3p, hsa-miR-6832-3p, hsa-miR-6833-5p, hsa-miR-6835-5p, hsa-miR-6836-5p, hsa-miR-6837-3p, hsa-miR-6841-5p, hsa-miR-6843-3p, hsa-miR-6845-3p, hsa-miR-6846-3p,
hsa-miR-6846-5p, hsa-miR-6847-5p, hsa-miR-6848-3p, hsa-miR-6848-5p, hsa-miR-6849-3p, hsa-miR-6850-3p, hsa-miR-6856-3p, hsa-miR-6856-5p, hsa-miR-6857-5p, hsa-miR-6858-5p, hsa-miR-6859-3p, hsa-miR-6861-5p, hsa-miR-6863, hsa-miR-6867-3p, hsa-miR-6867-5p, hsa-miR-6868-3p, hsa-miR-6869-5p, hsa-miR-6870-3p, hsa-miR-6870-5p, hsa-miR-6873-5p, hsa-miR-6875-3p, hsa-miR-6877-3p, hsa-miR-6878-5p, hsa-miR-6879-3p, hsa-miR-6883-5p,
hsa-miR-6885-3p, hsa-miR-6885-5p, hsa-miR-6886-5p, hsa-miR-6887-3p, hsa-miR-6887-5p, hsa-miR-6888-3p, hsa-miR-6889-5p, hsa-miR-6890-3p, hsa-miR-6891-5p, hsa-miR-6892-3p, hsa-miR-6893-5p, hsa-miR-6895-3p, hsa-miR-6895-5p, hsa-miR-7-5p, hsa-miR-708-5p, hsa-miR-7106-5p, hsa-miR-7109-5p, hsa-miR-7111-5p, hsa-miR-7113-3p, hsa-miR-7154-5p, hsa-miR-7155-5p, hsa-miR-7157-5p, hsa-miR-7159-5p, hsa-miR-744-5p, hsa-miR-7515,
hsa-miR-760, hsa-miR-764, hsa-miR-766-3p, hsa-miR-7703, hsa-miR-7704, hsa-miR-7845-5p, hsa-miR-7977, hsa-miR-8052, hsa-miR-8063, hsa-miR-8066, hsa-miR-8067, hsa-miR-8070, hsa-miR-8073, hsa-miR-8083, hsa-miR-8084, hsa-miR-8085, hsa-miR-8087, hsa-miR-8485, hsa-miR-877-3p, hsa-miR-885-5p, hsa-miR-887-5p, hsa-miR-891b, hsa-miR-892b, hsa-miR-892c-5p, hsa-miR-9-3p,
hsa-miR-9-5p, hsa-miR-924, hsa-miR-92a-2-5p, hsa-miR-92a-3p, hsa-miR-92b-3p, hsa-miR-92b-5p, hsa-miR-93-5p, hsa-miR-935, hsa-miR-940, hsa-miR-941, hsa-miR-942-5p, hsa-miR-9500, hsa-miR-96-5p, hsa-miR-98-5p, hsa-miR-99a-5p

microRNA set: fat cell differentiation (GO:0045444)
